Organism: Homo sapiens
Source: Enrichr library Rummagene transcription factors
Set type: gene sets mined from supplementary tables of open-access papers
Resource: https://rummagene.com/

Genes (45):
E2F1, E2F2, EGR1, EGR2, ETS1, FOS, FOSB, FOXD1, FOXJ3, GATA2, HOXA10, HOXA9, ID1, IRF7, IRF8, KLF13, KLF4, LMO2, MAFB, MAX, MCM7, MLLT3, MYB, NFATC2, NFYA,
NFYC, NOTCH1, NRAS, PPARG, PRDM1, RREB1, RXRA, SMAD3, SNAI1, SNAI3, SOX5, SP1, SPIB, SREBF1, STAT1, STAT6, TCF3, TCFL5, TFPT, ZBTB18

Gene list: PMC2810662-gb-2009-10-11-r121-S6.XLSX-Sheet4 2-KLF13 KLF13
Study: PMC2810662
